Organism: Arabidopsis thaliana
Source: Gene Ontology annotations
Aspect: biological process
Evidence codes: IBA biological aspect of ancestor; IEA electronic annotation; IGI genetic interaction; IMP mutant phenotype; TAS traceable author statement

Genes annotated directly (15):
- AFR (Galactose oxidase/kelch repeat superfamily protein): involved in, IMP PMID:14653999; IBA
- EID1 (F-box family protein): acts upstream of or within, IMP PMID:10760243 | involved in, IBA
- ELF3 (hydroxyproline-rich glycoprotein family protein): acts upstream of or within, IMP PMID:11402161
- FHY3 (far-red elongated hypocotyls 3): acts upstream of or within, IMP PMID:11889039
- HFR1 (basic helix-loop-helix (bHLH) DNA-binding superfamily protein): acts upstream of or within, TAS PMID:12061902
- JAR1 (Auxin-responsive GH3 family protein): acts upstream of or within, IMP PMID:10921909
- NDPK2 (nucleoside diphosphate kinase 2): acts upstream of or within, IMP PMID:10524631
- PAT1 (GRAS family transcription factor): acts upstream of or within, IMP PMID:10817761 | involved in, IBA
- PFT1 (phytochrome and flowering time regulatory protein (PFT1)): acts upstream of or within, IMP PMID:18790998
- PIL6 (phytochrome interacting factor 3-like 6): acts upstream of or within, IMP PMID:18065691
- PKS1 (phytochrome kinase substrate 1): acts upstream of or within, IMP PMID:10348744
- PP7 (serine/threonine phosphatase 7): acts upstream of or within, IMP PMID:9634578
- ROC1 (rotamase CYP 1): acts upstream of or within, IGI with PHYA PMID:22463079
- SCL21 (SCARECROW-like 21): involved in, IBA
- SRR1 (sensitivity to red light reduced protein (SRR1)): acts upstream of or within, IMP PMID:12533513

Genes annotated directly: involved in, IEA (5):
PHYA, PHYB, PHYC, PHYD, PHYE

GO term: red, far-red light phototransduction
The sequence of reactions within a cell required to convert absorbed photons from red or far-red light into a molecular signal; the red, far-red light range is defined as having a wavelength within the range 660-730 nm.
Identifier: GO:0009585
Parent terms: is a phototransduction; part of red or far-red light signaling pathway
